# CGGACGU

Organism: Gallus gallus
Source: miEAA, miRBase Seed family mature

microRNAs (1):
- gga-miR-7446-3p
